Organism: Homo sapiens
Source: Harmonizome dataset DISEASES Text-mining Gene-Disease Association Evidence Scores
Set type: disease
Association: gene-disease associations from automated text-mining of biomedical literature
Measurement: association by text-mining

Genes (25):
EPOR, JAK2, EGLN1, EPAS1, EPO, BPGM, IL3, ACP2, EGLN2, VHL, SCN2A, HBD, HBB, SOCS2, WDFY2, HIF1A, GSN, SOCS3, CYGB, MPL, PKLR, ADM, PRKN, PKM, TYR

Gene set: primary polycythemia
